Organism: Arabidopsis thaliana
Source: Gene Ontology annotations
Aspect: molecular function
Evidence codes: IBA biological aspect of ancestor; IDA direct assay; IEA electronic annotation

Genes annotated directly (6):
- SSP4 (SCP1-like small phosphatase 4): enables, IDA PMID:20513350
- AT1G43610 (Haloacid dehalogenase-like hydrolase (HAD) superfamily protein): enables, IEA
- AT1G43600 (Haloacid dehalogenase-like hydrolase (HAD) superfamily protein): enables, IEA
- SSP5 (SCP1-like small phosphatase 5): enables, IDA PMID:20513350
- SSP4b (SCP1-like small phosphatase 4b): enables, IDA PMID:20513350
- CPL5 (RNA polymerase II carboxy-terminal domain phosphatase-like protein): enables, IDA PMID:21231936; IEA; IBA

Genes annotated directly: enables, IEA; IBA (11):
AT1G20320, CPL2, AT2G04930, AT5G23470, CPL3, CPL1, AT5G26760, CPL4, AT5G54210, AT2G02290, AT3G17550

GO term: RNA polymerase II CTD heptapeptide repeat phosphatase activity
Catalysis of the reaction: RNA polymerase II large subunit CTD heptapeptide repeat--phospho-L-serine/threonine (consensus YSPTSPS) + H2O = RNA polymerase II large subunit + phosphate.
Identifier: GO:0008420
Synonyms: CTD phosphatase activity; RNA polymerase II carboxy-terminal domain phosphatase activity
Parent terms: is a protein serine/threonine phosphatase activity; is a RNA polymerase II CTD heptapeptide repeat modifying activity
